Transcription factor: ZNF493 (zinc finger protein 493)
Species: Homo sapiens
Database: TFLink, small- and large-scale evidence

Targets (6):
- CPN2 (carboxypeptidase N subunit 2)
- NLE1 (notchless homolog 1)
- RND1 (Rho family GTPase 1)
- STAT6 (signal transducer and activator of transcription 6)
- TENM3 (teneurin transmembrane protein 3)
- TTC1 (tetratricopeptide repeat domain 1)
